# fenthion

Organism: Homo sapiens
Source: DSigDB
Evidence: ChEMBL activity

Targets (1):
- CYP3A4 (cytochrome P450 family 3 subfamily A member 4): Potency 12589.3 nM
